Organism: Drosophila melanogaster
Source: Gene Ontology annotations
Aspect: molecular function
Evidence codes: EXP inferred from experiment; IEA electronic annotation

Genes annotated directly (2):
- CG2145 (uncharacterized protein): enables, EXP PMID:28139767; IEA
- RNaseX25: enables, IEA

GO term: ribonuclease T2 activity
Catalysis of the reaction: a ribonucleotidyl-ribonucleotide-RNA + H2O = a 3'-end 3'-phospho-ribonucleotide-RNA + a 5'-end dephospho-ribonucleoside-RNA + H+. This reaction is a two-stage endonucleolytic cleavage to nucleoside 3'-phosphates and 3'-phosphooligonucleotides with 2',3'-cyclic phosphate intermediates.
Identifier: GO:0033897
Synonyms: acid ribonuclease activity; acid RNase activity; base-non-specific ribonuclease activity; Escherichia coli ribonuclease I' ribonuclease PP2 activity; non-base specific ribonuclease activity; nonbase-specific RNase activity
Parent terms: is a RNA endonuclease activity; is a phosphorus-oxygen lyase activity
